MAL
Homo sapiens, miEAA, NPInter mature

microRNAs (38):
hsa-miR-876-3p, hsa-miR-3122, hsa-miR-2114-3p, hsa-miR-30d-3p, hsa-miR-34a-3p, hsa-miR-634, hsa-miR-3188, hsa-miR-589-3p, hsa-miR-3184-5p, hsa-miR-367-3p, hsa-miR-497-3p, hsa-miR-30c-1-3p, hsa-miR-1207-3p, hsa-miR-1293, hsa-miR-1912-3p, hsa-miR-194-3p, hsa-miR-3158-3p, hsa-miR-125b-2-3p, hsa-miR-602, hsa-miR-30a-3p, hsa-miR-3119, hsa-miR-298, hsa-miR-34c-3p, hsa-miR-30e-3p, hsa-miR-30b-3p,
hsa-miR-3065-3p, hsa-miR-1324, hsa-miR-3138, hsa-miR-608, hsa-miR-449a, hsa-miR-15a-3p, hsa-miR-183-3p, hsa-miR-4306, hsa-miR-449b-3p, hsa-miR-3166, hsa-miR-1262, hsa-miR-185-3p, hsa-miR-2115-3p
